# glycerol transmembrane transport

Organism: Homo sapiens
Source: Gene Ontology annotations
Aspect: biological process
Evidence codes: IBA biological aspect of ancestor; IDA direct assay; IEA electronic annotation; IMP mutant phenotype; TAS traceable author statement

The directed movement of glycerol across a membrane. Glycerol is 1,2,3-propanetriol, a sweet, hygroscopic, viscous liquid, widely distributed in nature as a constituent of many lipids.

Genes annotated directly (8):
- AQP9 (aquaporin 9): involved in, IDA PMID:30420639; TAS; IBA
- AQP7 (aquaporin 7): involved in, IDA PMID:11952783; IDA PMID:30420639; TAS; IBA
- AQP11 (aquaporin 11): involved in, IMP PMID:24845055
- AQP1 (aquaporin 1 (Colton blood group)): involved in, IDA PMID:7491270; IDA PMID:8584435
- AQP3 (aquaporin 3 (Gill blood group)): involved in, IDA PMID:30420639; IBA; IEA
- AQP10 (aquaporin 10): involved in, IDA PMID:30420639; IBA
- AQP2 (aquaporin 2): involved in, IDA PMID:8584435
- AQP7B (aquaporin 7B): involved in, IBA

Shown not to apply (1):
- AQP11 : involved in, IDA PMID:16650285

Identifier: GO:0015793
Parent terms: is a polyol transmembrane transport; is a carbohydrate transmembrane transport
